Organism: Mus musculus
Source: Alliance of Genome Resources curated wild-type expression
Aspect: anatomical structure

Genes expressed here (2):
- Col1a1 (collagen, type I, alpha 1): (TS26, RNA in situ) PMID:8204907
- Col2a1 (collagen, type II, alpha 1): (TS26, RNA in situ) PMID:8204907

Structure: C5 vertebra
Identifier: EMAPA:19435
Parent terms: part of cervical vertebra
